# hypoglossal nerve

Organism: Mus musculus
Source: Alliance of Genome Resources curated wild-type expression
Aspect: anatomical structure

Genes expressed here (19):
- Pdgfrb (platelet derived growth factor receptor, beta polypeptide): (TS22, immunohistochemistry) PMID:7649812
- Slc18a3 (solute carrier family 18 (vesicular monoamine), member 3): (TS26, immunohistochemistry) PMID:21219475
- Plp1 (proteolipid protein (myelin) 1): (TS22, immunohistochemistry) PMID:15139298
- Cyp17a1 (cytochrome P450, family 17, subfamily a, polypeptide 1): (TS26, immunohistochemistry) PMID:7588260
- Arf4 (ARF GTPase 4): (TS23, RNA in situ) PMID:21267068
- Sncg (synuclein, gamma): (TS28, immunohistochemistry) PMID:14585981
- Sox10 (SRY (sex determining region Y)-box 10): (TS20, immunohistochemistry) PMID:21925156
- Cntn2 (contactin 2): (TS21, RNA in situ) PMID:11807023; (TS19, RNA in situ) PMID:11807023; 4 more
- Nefm (neurofilament, medium polypeptide): (TS27, immunohistochemistry) PMID:28887018; (TS20, immunohistochemistry) PMID:21925156; 1 more
- Zdhhc2 (zinc finger, DHHC domain containing 2): (TS23, RNA in situ) PMID:21267068
- Pdgfb (platelet derived growth factor subunit B): (TS22, immunohistochemistry) PMID:7649812
- Mst1r (macrophage stimulating 1 receptor (c-met-related tyrosine kinase)): (TS25, RNA in situ) PMID:8545120
- Reg3b (regenerating islet-derived 3 beta): (TS26, immunohistochemistry) PMID:21681751; (TS26, RNA in situ) PMID:21681751
- Atp6v1b1 (ATPase, H+ transporting, lysosomal V1 subunit B1): (TS23, RNA in situ) PMID:21267068
- Slit2 (slit guidance ligand 2): (TS21, RNA in situ) PMID:10349621
- Ephb2 (Eph receptor B2): (TS19, immunohistochemistry) PMID:8134103
- Dnajb5 (DnaJ heat shock protein family (Hsp40) member B5): (TS23, RNA in situ) PMID:21267068
- Epha5 (Eph receptor A5): (TS23, knock-in reporter) PMID:19326470; (TS21, knock-in reporter) PMID:19326470
- Lypd1 (Ly6/Plaur domain containing 1): (TS23, RNA in situ) PMID:21267068

Identifier: EMAPA:17269
Parent terms: is a cranial nerve
